Organism: Danio rerio
Source: FishEnrichr library GO Biological Process GeneRIF Predicted zscore
Set type: genes predicted for the term from their co-expression with genes already linked to it

Genes (103):
- ajuba (ajuba LIM protein)
- akt2 (AKT serine/threonine kinase 2)
- alcamb (activated leukocyte cell adhesion molecule b)
- amotl2a (angiomotin like 2a)
- aplnra (apelin receptor a)
- arf1 (ARF GTPase 1)
- cad (carbamoyl-phosphate synthetase 2, aspartate transcarbamylase, and dihydroorotase)
- cdkn1ca (cyclin dependent kinase inhibitor 1Ca)
- cdx4 (caudal type homeobox 4)
- cemip2 (cell migration inducing hyaluronidase 2)
- cers2b (ceramide synthase 2b)
- col18a1a (collagen type XVIII alpha 1 chain a)
- crabp2b (cellular retinoic acid binding protein 2, b)
- csad (cysteine sulfinic acid decarboxylase)
- cyp26a1 (cytochrome P450 family 26 subfamily A member 1)
- cyp2aa9 (cytochrome P450, family 2, subfamily AA, polypeptide 9)
- dlc (deltaC)
- dld (deltaD)
- dlx3b (distal-less homeobox 3b)
- dpy30 (dpy-30 histone methyltransferase complex regulatory subunit)
- dusp6 (dual specificity phosphatase 6)
- e2f7 (E2F transcription factor 7)
- efnb2b (ephrin B2b)
- elavl1a (ELAV like RNA binding protein 1a)
- ephb4b (eph receptor B4b)
- erbb2 (erb-b2 receptor tyrosine kinase 2)
- ewsr1a (EWS RNA binding protein 1a)
- fbl (fibrillarin rRNA 2'-O-methyltransferase)
- fgf3 (fibroblast growth factor 3)
- fgfr1a (fibroblast growth factor receptor 1a)
- fn1a (fibronectin 1a)
- foxa3 (forkhead box A3)
- foxc1a (forkhead box C1a)
- foxi1 (forkhead box i1)
- frem1b (Fras1 related extracellular matrix 1b)
- fzd2 (frizzled class receptor 2)
- fzd7a (frizzled class receptor 7a)
- gar1 (GAR1 ribonucleoprotein)
- gata6 (GATA binding protein 6)
- gli2b (GLI family zinc finger 2b)
- gpc4 (glypican 4)
- greb1 (growth regulating estrogen receptor binding 1)
- gspt1l (G1 to S phase transition 1, like)
- hdac1 (histone deacetylase 1)
- heatr1 (HEAT repeat containing 1)
- her1 (hairy-related 1)
- her8a (hairy-related 8a)
- hes3 (hes family bHLH transcription factor 3)
- hoxb1a (homeobox B1a)
- hoxd4a (homeobox D4a)
- hspb1 (heat shock protein family B (small) member 1)
- id1 (inhibitor of DNA binding 1, HLH protein)
- igf2bp1 (insulin like growth factor 2 mRNA binding protein 1)
- inppl1a (inositol polyphosphate phosphatase like 1a)
- ism1 (isthmin 1)
- jam3b (junctional adhesion molecule 3b)
- krt8 (keratin 8)
- lama1 (laminin subunit alpha 1)
- lamb1a (laminin subunit beta 1a)
- lft1 (lefty1)
- lig3 (DNA ligase 3)
- meox1 (mesenchyme homeobox 1)
- metap2b (methionyl aminopeptidase 2b)
- msgn1 (mesogenin 1)
- mttp (microsomal triglyceride transfer protein)
- myf5 (myogenic factor 5)
- naca (nascent polypeptide associated complex subunit alpha)
- nkx2.7 (NK2 transcription factor related 7)
- nog1 (noggin 1)
- nucleolin (nucleolin multifunctional protein)
- olig4 (oligodendrocyte transcription factor 4)
- panx1a (pannexin 1a)
- pard6gb (par-6 family cell polarity regulator gamma b)
- pes1 (pescadillo ribosomal biogenesis factor 1)
- pkd2 (polycystic kidney disease 2)
- plod1a (procollagen-lysine, 2-oxoglutarate 5-dioxygenase 1a)
- prpf8 (pre-mRNA processing factor 8)
- ptbp1a (polypyrimidine tract binding protein 1a)
- qkia (QKI, KH domain containing, RNA binding a)
- rab11a (RAB11a, member RAS oncogene family)
- rarab (retinoic acid receptor, alpha b)
- rax (retina and anterior neural fold homeobox)
- sae1 (SUMO1 activating enzyme subunit 1)
- sec31a (SEC31 homolog A, COPII coat complex component)
- selenoh (selenoprotein H)
- selenon (selenoprotein N)
- sfrp1a (secreted frizzled-related protein 1a)
- slc16a1b (solute carrier family 16 member 1b)
- smad1 (SMAD family member 1)
- smarca4a (SWI/SNF related BAF chromatin remodeling complex subunit ATPase 4a)
- smo (smoothened, frizzled class receptor)
- snai1a (snail family zinc finger 1a)
- ssrp1a (structure specific recognition protein 1a)
- sulf1 (sulfatase 1)
- tfap2a (transcription factor AP-2 alpha)
- utp25 (UTP25 small subunit processor component)
- vangl2 (VANGL planar cell polarity protein 2)
- wee1 (WEE1 G2 checkpoint kinase)
- wls (Wnt ligand secretion mediator)
- wnt3a (wingless-type MMTV integration site family, member 3A)
- wnt5b (wingless-type MMTV integration site family, member 5b)
- yap1 (Yes1 associated transcriptional regulator)
- ybx1 (Y box binding protein 1)

Set: slow muscle cell migration (GO:1904969)
